copulation
Sus scrofa, Gene Ontology annotations

The act of sexual union between male and female, involving the transfer of sperm.

Identifier: GO:0007620
Parent terms: is a mating behavior
Child terms with annotated genes: insemination (1)
Aspect: biological process
Evidence codes: IEA electronic annotation

Genes annotated directly (1):
- SPAI-2 (sodium/potassium ATPase inhibitor SPAI-2): involved in, IEA

Further genes annotated to more specific terms (1):
- SERPINA5 (serpin family A member 5)
